Pathway: altered insulin signaling pathway
Species: Homo sapiens
Database: Rat Genome Database Pathway Ontology annotations
Description: An insulin signaling pathway that deviates from what its normal course should be. Deregulation of insulin signaling can have profound health consequences due to its potential to alter glucose and energy homeostasis.
Identifier: PW:0000596
Parent terms: is a insulin signaling pathway; is a altered energy homeostasis pathway; is a altered peptide and protein hormone signaling pathway; is a altered glucose homeostasis pathway
Evidence codes: TAS traceable author statement

Genes annotated directly (2):
- INS (insulin): TAS PMID:9809695
- INSR (insulin receptor): TAS PMID:9809695
